Cilium Organization (GO:0044782)
Homo sapiens, Enrichr library GO Biological Process 2026

Set type: genes annotated to a Gene Ontology biological process
Resource: http://www.geneontology.org/

Genes (248):
HYLS1 CCDC28B TRAPPC14 IQUB TEKT5 RFX2 TCTN2 ERICH3 MACIR CEP70 CEP250 IFT56 SEPTIN2 GALNT11 SNAP29 SEPTIN7 CFAP161 CFAP20 IFT52 AVIL DUSP23 TMEM237 STK36 MAK TTC39C
KIFAP3 INTU KIF3A FAM161B ARL13B WDR11 KIAA0586 TMEM67 TCTN1 IFT27 KIF3B CFAP126 TTC8 UBXN10 CFAP54 UNC119B ABLIM1 TEKT3 EHD1 CDC14B WDR90 CEP89 TEKT4 POC1A ATP6V0D1
CDC14A OFD1 ELMOD3 EHD2 TTBK2 IFT88 EHD4 FUZ RABL2B CFAP47 KIF27 DNMBP TMEM138 NEK1 KIF24 ARL3 ATP6V1D BBS7 NME7 TMEM216 DNAI2 CILK1 GBF1 ARF4 TSGA10IP
RAB1A CFAP58 ROPN1 ACTR3 CEP126 CUL1 MCIDAS RP2 CFAP61 FOXJ1 NUDCD3 RBX1 NME8 CCDC32 SNX10 DYNC2I2 DZIP1 IFT172 CEP164 LCA5 IFT25 MAP4 CDC14C TMEM231 CCDC39
IFT122 CFAP263 SCLT1 CFAP221 RILPL2 RFX3 EHD3 MNS1 RAB17 C2CD3 BBS1 NPHP3 GSN TOGARAM1 POC1B CPLANE2 CEP41 NEDD9 RILPL1 RTTN TTLL3 BBS9 IFT43 CEP78 ELMOD1
CFAP70 ROPN1B RAB8A CCDC15 ARL6 IFT46 ODF2 PLK4 RAB34 PTPDC1 ARMC2 CATIP IFT20 CCDC40 CFAP53 CCDC57 TMEM17 PCNT TEKT2 FAM161A CCP110 CEP162 CEP131 PIBF1 RRP7A
TZMP1 CEP290 ACTR2 TTC21B IFT81 RAB8B CCNO FBXW8 MKKS CPLANE1 FBF1 WDR19 DNAAF1 OCRL AHI1 PLA2G3 TEKT1 ABCC4 USP9X RAB3IP SSX2IP MKS1 CEP19 CPAP FHDC1
KIAA0753 DYNLT2B MICALL1 B9D2 IQCB1 CIBAR1 BBS2 CFAP184 CC2D2A PTPN23 CEP20 FBXW5 NHERF1 AURKA ARMC9 HDAC6 DRC4 TTC17 PARVA CFAP298 RAB23 DISC1 DZIP1L NDUFAF2 ABLIM3
DNAH5 LCA5L FNBP1L IFT38 LRRC45 WDPCP MARK4 ALPK1 SKP1 FAM149B1 CIBAR2 TXNDC15 BBIP1 IFT80 PCM1 BBS4 TTC29 RPGR DYNC2H1 DRC9 RILP IFT74 IFT140 ASAP1 PKD2
IFT70A B9D1 DYNC2I1 WDR35 FLNA TBC1D31 DAW1 NOTCH1 HOATZ DRC2 TMEM107 DCDC2 CEP83 IFT54 IFT57 TCTN3 CCDC66 TUB BBS5 IFT70B SPAG16 IFT22 ATAT1
